ZNF527 (zinc finger protein 527)
Homo sapiens, ChEA3, ARCHS4 co-expression library

Content: the 300 genes whose expression follows the factor's most closely across public RNA-seq samples

Co-expressed genes (300):
OPHN1, CA5A, PCDHB1, ZNF556, ZBTB8B, ZKSCAN3, TRIM72, TLCD2, PGBD4, FAM221A, HCAR1, ZNF793, TCF23, NPFFR1, TSLIG3C, ZNF891, GEMIN6, ZNF713, SLC35E3, ORC6, HNRNPA1P54, CNR2, TMEM266, MCF2L2, AP4S1,
ZNF26, RPS6KA5, GTF2IRD2, ZNF70, ZNF506, ZBTB8A, TRIM73, PKD1L2, AFMID, OLA1P3, CCDC122, KIR3DX1, ZNF320, PDE11A, ZSWIM1, TOGARAM2, C5AR2, OR7D2, ZNF665, MPV17L, AP1M1, MOGAT3, LRRC57, TCEANC2, SUZ12P1,
ETFBKMT, SHOX, RBM22P2, ACBD7, PDE4C, HERC2P8, HERC2P5, PCDHA4, ZNF554, MGAT4C, CA5B, MORN3, ZNF850, ZNF774, ORC4, RILPL1, TMEM212, HELB, NUGGC, WTIP, SCLY, NMNAT1, BCAS4, PDZD7, MRPS17P1,
PRR19, ZNF670-ZNF695, MTHFD2P1, ZNF674, ACOT11, ASPA, SLC25A45, ZNF383, ZNF431, BCDIN3D, PPP5D1P, ALG14, CCNB3P1, HYKK, SLC25A16, ZBTB25, ZNF785, KIF6, TMEM192, SPIRE2, ZNF445, PSPN, HTN1, ATP1A4, MARVELD3,
ANKS4B, ZNF382, CATSPERG, FAM227A, NEK5, USHBP1, ZNF829, OR7E90P, GDPGP1, ADGRD2, GANAB, TMEM105, MYO3B, P2RX5-TAX1BP3, FBXO48, KCTD19, SLC9A4, SPINK9, CFAP69, U2AF2, ZNF843, SHISA9, ZNF8, XKR9, CLN3,
CYSLTR1, CNKSR3, MPLKIP, SPC25, XPNPEP3, LRRC74B, BTBD7P1, SLC27A5, ZNF396, SH2D3A, ZNF333, F2RL3, ASB3, PCDHGA6, IZUMO2, SPATA17, ISY1-RAB43, AGO3, TMEM213, METTL21A, ZNF688, MYLK3, TFAP4, NMTRS-TGA3-1, IGHD1-1,
IGHD1-14, IGHD1-20, IGHD1-26, IGHD1-7, IGHD1OR15-1A, IGHD1OR15-1B, IGHD2-21, IGHD4-11, IGHD4-17, IGHD4-23, IGHD4-4, IGHD4OR15-4A, IGHD4OR15-4B, IGHD5-12, IGHD5-18, IGHD5-24, IGHD5-5, IGHD5OR15-5A, IGHD5OR15-5B, IGHD6-13, IGHD6-19, IGHD6-25, IGHD6-6, IGHD7-27, IGHVIII-22-2,
TRBD1, TRDD1, TRDD2, TRDD3, TRIM60P10Y, ELOCP4, SLC26A8, MTO1, STPG1, TSPAN10, IGHD3OR15-3A, IGHD3OR15-3B, CACNA1A, TSPY21P, MAS1, SPATA6L, HINFP, FAM228B, ELOCP13, ZNF716, KRTAP5-14P, ADAMTSL3, ABCC9, MTND3P3, ATXN7L3,
GABPB2, FOXL2NB, APH1A, DRAXIN, SLC14A2, YWHAEP2, METTL2B, GALR1, TSPY16P, CEP43, RHBG, OPA3, DMAC2L, IFT22, ZNF969P, ODF2L, IGHD2OR15-2A, IGHD2OR15-2B, CCDC142, MARVELD2, GLB1L3, INO80C, PRSS27, RNFT2, MANSC1,
RHD, UPF1, ELOCP9, MOGS, PLA2G4C, TAF8, EFCAB12, TTC7B, CLN5, SZRD1, WDPCP, ZNF557, ERCC4, PCBD2, CACNA1D, TERB1, CYP3A43, CDY8P, XKR4, ZNF675, SLC36A2, BLTP2, ZDHHC15, ZNF490, C2CD3,
TRAF7, GTF2IP7, NOP9, NFE2L1, PTGES3L, LINC02210, NXNL2, RPLP0P2, SCAND2P, DLEU1, PXMP4, MTFMT, CEACAM22P, CYP27C1, BAG6, LRRC37A, STOML1, NACC1, ZNF99, GSTO2, PPIAL4G, USP8, MTND3P20, BNIP3P37, PDCD6IPP2,
CRPPA, EIF4G1, WFDC1, ARF3, SFI1, CCDC125, GPR85, SPACA6, TMEM68, RPS6P20, CFAP92, TMEM236, MTND4P30, STMND1, HDGF, LRRC36, LRRC59, PLEKHD1, PTGIR, PTGR2, RDH13, NOL9, TCAF2, INTU, DAND5
